# cellular response to high light intensity

Organism: Bos taurus
Source: Gene Ontology annotations
Aspect: biological process
Evidence codes: IEA electronic annotation

Any process that results in a change in state or activity of a cell (in terms of movement, secretion, enzyme production, gene expression, etc.) as a result of a high light intensity stimulus.

Genes annotated directly (1):
- SLC24A4 (solute carrier family 24 member 4): involved in, IEA

Identifier: GO:0071486
Parent terms: is a response to high light intensity; is a cellular response to light intensity
